cell-cell adhesion involved in gastrulation
Danio rerio, ZFIN single-gene phenotypes, by affected structure or process

The attachment of one cell to another cell affecting gastrulation.

Identifier: GO:0070586
Parent terms: is a cell-cell adhesion; part of gastrulation
Child terms with annotated genes: cell-cell adhesion involved in mesendodermal cell migration (2)
Aspect: biological process

Genes whose perturbation gives this phenotype (3):
- arnt2 (aryl hydrocarbon receptor nuclear translocator 2): (disrupted) WT + MO2-arnt2 ZDB-PUB-090112-1
- cdh1 (cadherin 1, type 1, E-cadherin (epithelial)): (decreased process quality) WT + MO6-cdh1 ZDB-PUB-050523-7
- cfl1 (cofilin 1): (decreased occurrence) AB/TU + MO2-cfl1 ZDB-PUB-110110-17

Further genes annotated to more specific terms (1):
- tdgf1 (teratocarcinoma-derived growth factor 1)
